Staphylococcus aureus subsp. aureus COL: curated Gene Ontology annotations
Source: UniProt-GOA
Evidence codes: EXP inferred from experiment; IDA direct assay; IPI physical interaction; ISS sequence or structural similarity

L-threonine metabolic process (biological process, GO:0006566)
- ilvA (L-threonine dehydratase biosynthetic IlvA): involved in, ISS

amino acid metabolic process (biological process, GO:0006520)
- gluD (NAD-specific glutamate dehydrogenase): involved in, ISS

cell redox homeostasis (biological process, GO:0045454)
- SACOL1558 (Bacilliredoxin SACOL1558): involved in, ISS
- SACOL1464 (Bacilliredoxin SACOL1464): involved in, ISS

cytolysis (biological process, GO:0019835)
- lytM (Glycyl-glycine endopeptidase LytM): involved in, ISS

fatty acid elongation (biological process, GO:0030497)
- fabG (3-oxoacyl-[acyl-carrier-protein] reductase FabG): involved in, ISS

glycerol metabolic process (biological process, GO:0006071)
- glpK (Glycerol kinase): involved in, ISS

negative regulation of DNA-templated transcription (biological process, GO:0045892)
- lexA (LexA repressor): involved in, EXP PMID:17085555

peptidoglycan catabolic process (biological process, GO:0009253)
- sceD (Probable transglycosylase SceD): involved in, ISS
- isaA (Probable transglycosylase IsaA): involved in, ISS

peptidoglycan-based cell wall organization (biological process, GO:0031504)
- lytM: involved in, ISS

positive regulation of transcription by RNA polymerase II (biological process, GO:0045944)
- vraC (Transcriptional regulator VraC): involved in, ISS

propionate catabolic process (biological process, GO:0019543)
- acnA (Aconitate hydratase A): involved in, ISS

tricarboxylic acid cycle (biological process, GO:0006099)
- acnA: involved in, ISS

cell septum (cellular component, GO:0030428)
- lyrA (Lysostaphin resistance protein A): located in, ISS

cytoplasm (cellular component, GO:0005737)
- ahpC (Alkyl hydroperoxide reductase C): located in, ISS
- dnaN (Beta sliding clamp): located in, ISS
- esaB (Type VII secretion system accessory factor EsaB): located in, ISS
- glnA (Glutamine synthetase): located in, ISS

extracellular region (cellular component, GO:0005576)
- sbi (Immunoglobulin-binding protein Sbi): located in, ISS
- sspP (Staphopain A): located in, ISS
- esxB (Type VII secretion system extracellular protein B): located in, ISS
- esxA (Type VII secretion system extracellular protein A): located in, ISS
- fib (Fibrinogen-binding protein): located in, ISS
- ptpA (Low molecular weight protein-tyrosine-phosphatase PtpA): located in, ISS
- esxC (ESAT-6 secretion system extracellular protein C): located in, ISS

plasma membrane (cellular component, GO:0005886)
- SACOL0944 (Type II NADH:quinone oxidoreductase): located in, ISS
- ltaA (Proton-coupled antiporter flippase LtaA): located in, ISS
- essA (ESAT-6 secretion machinery protein EssA): located in, ISS
- sbi: located in, ISS
- essC (Type VII secretion system protein EssC): located in, ISS
- lacE (PTS system lactose-specific EIICB component): located in, ISS
- essB (Type VII secretion system protein EssB): located in, ISS
- lyrA: located in, ISS
- esaA (Type VII secretion system accessory factor EsaA): located in, ISS

protein-DNA complex (cellular component, GO:0032993)
- sarA (Transcriptional regulator SarA): part of, IPI with RefSeq:NC_002951.2 PMID:10411747

(S)-2-(5-amino-1-(5-phospho-D-ribosyl)imidazole-4-carboxamido) succinate lyase (fumarate-forming) activity (molecular function, GO:0070626)
- purB (Adenylosuccinate lyase): enables, ISS

1,2-diacylglycerol 3-glucosyltransferase activity (molecular function, GO:0047228)
- ugtP (Processive diacylglycerol beta-glucosyltransferase): enables, IDA PMID:10848996

2-methylisocitrate dehydratase activity (molecular function, GO:0047456)
- acnA: enables, ISS

3'-5' DNA helicase activity (molecular function, GO:0043138)
- recG (ATP-dependent DNA helicase RecG): enables, ISS

3-oxoacyl-[acyl-carrier-protein] reductase (NADPH) activity (molecular function, GO:0004316)
- fabG: enables, ISS

3-oxoacyl-[acyl-carrier-protein] synthase activity (molecular function, GO:0004315)
- fabF (3-oxoacyl-[acyl-carrier-protein] synthase 2): enables, ISS

4 iron, 4 sulfur cluster binding (molecular function, GO:0051539)
- acnA: enables, ISS

4,4'-diapophytoene desaturase (4,4'-diaponeurosporene-forming) activity (molecular function, GO:0102223)
- crtN (4,4'-diapophytoene desaturase (4,4'-diaponeurosporene-forming)): enables, ISS

ABC-type nickel transporter activity (molecular function, GO:0015413)
- nikD (Nickel import system ATP-binding protein NikD): enables, ISS
- nikE (Nickel import system ATP-binding protein NikE): enables, ISS

ATP hydrolysis activity (molecular function, GO:0016887)
- recG: enables, ISS

ATP-dependent diacylglycerol kinase activity (molecular function, GO:0004143)
- dagK (Diacylglycerol kinase): enables, ISS

DNA-binding transcription activator activity, RNA polymerase II-specific (molecular function, GO:0001228)
- vraC: enables, ISS

L-glutamate dehydrogenase (NAD+) activity (molecular function, GO:0004352)
- gluD: enables, ISS

N6-(1,2-dicarboxyethyl)AMP AMP-lyase (fumarate-forming) activity (molecular function, GO:0004018)
- purB: enables, ISS

NAD binding (molecular function, GO:0051287)
- gapA1 (Glyceraldehyde-3-phosphate dehydrogenase 1): enables, ISS
- gapA2 (Glyceraldehyde-3-phosphate dehydrogenase 2): enables, ISS

NADH dehydrogenase (quinone) (non-electrogenic) activity (molecular function, GO:0050136)
- SACOL0944: enables, ISS

NADH-dependent peroxiredoxin activity (molecular function, GO:0102039)
- ahpC: enables, ISS

NADP binding (molecular function, GO:0050661)
- fabG: enables, ISS

O-succinylbenzoate synthase activity (molecular function, GO:0043748)
- menC (o-succinylbenzoate synthase): enables, EXP PMID:24872444

S-methyl-5-thioadenosine phosphorylase activity (molecular function, GO:0017061)
- pgeF (Peptidoglycan editing factor PgeF): enables, ISS

aconitate hydratase activity (molecular function, GO:0003994)
- acnA: enables, ISS

acyltransferase activity, transferring groups other than amino-acyl groups (molecular function, GO:0016747)
- SACOL1063 (Acetyltransferase SACOL1063): enables, IDA PMID:23184347

adenosine deaminase activity (molecular function, GO:0004000)
- pgeF: enables, ISS

arginase activity (molecular function, GO:0004053)
- arg (Arginase): enables, ISS

carbon-nitrogen ligase activity on lipid II (molecular function, GO:0140282)
- murT (Lipid II isoglutaminyl synthase (glutamine-hydrolyzing) subunit MurT): enables, ISS
- gatD (Lipid II isoglutaminyl synthase (glutamine-hydrolyzing) subunit GatD): enables, ISS

dihydrolipoyllysine-residue succinyltransferase activity (molecular function, GO:0004149)
- odhB (Dihydrolipoyllysine-residue succinyltransferase component of 2-oxoglutarate dehydrogenase complex): enables, ISS

formate C-acetyltransferase activity (molecular function, GO:0008861)
- pflB (Formate acetyltransferase): enables, ISS

glutaminase activity (molecular function, GO:0004359)
- gatD: enables, EXP PMID:29593310

glutamine synthetase activity (molecular function, GO:0004356)
- glnA: enables, ISS

glyceraldehyde-3-phosphate dehydrogenase (NAD+) (phosphorylating) activity (molecular function, GO:0004365)
- gapA1: enables, ISS
- gapA2: enables, ISS

glycerol kinase activity (molecular function, GO:0004370)
- glpK: enables, ISS

glycine-tRNA ligase activity (molecular function, GO:0004820)
- glyQS (Glycine--tRNA ligase): enables, ISS

guanine phosphoribosyltransferase activity (molecular function, GO:0052657)
- hpt (Hypoxanthine-guanine phosphoribosyltransferase): enables, ISS

hypoxanthine phosphoribosyltransferase activity (molecular function, GO:0004422)
- hpt: enables, ISS

identical protein binding (molecular function, GO:0042802)
- dapB (4-hydroxy-tetrahydrodipicolinate reductase): enables, IPI with UniProtKB:Q5HG24 PMID:21803042

isocitrate dehydrogenase (NADP+) activity (molecular function, GO:0004450)
- icd (Isocitrate dehydrogenase [NADP]): enables, ISS

mRNA 3'-UTR binding (molecular function, GO:0003730)
- acnA: enables, ISS

mRNA binding (molecular function, GO:0003729)
- acnA: enables, ISS

manganese ion binding (molecular function, GO:0030145)
- SACOL1801 (Mn(2+)-dependent dipeptidase SACOL1801): enables, IDA PMID:20610394

metallodipeptidase activity (molecular function, GO:0070573)
- SACOL1801: enables, IDA PMID:20610394

peptidoglycan cross-bridge peptide endopeptidase activity (molecular function, GO:0061787)
- lytM: enables, ISS

phosphatidate cytidylyltransferase activity (molecular function, GO:0004605)
- cdsA (Phosphatidate cytidylyltransferase): enables, ISS

phosphoenolpyruvate-protein phosphotransferase activity (molecular function, GO:0008965)
- ptsI (Phosphoenolpyruvate-protein phosphotransferase): enables, ISS

poly(ribitol-phosphate) N-acetylglucosaminyltransferase activity (molecular function, GO:0047269)
- tarM (Poly(ribitol-phosphate) alpha-N-acetylglucosaminyltransferase): enables, EXP PMID:25624472; enables, EXP PMID:20185825; enables, EXP PMID:25697358

proline:sodium symporter activity (molecular function, GO:0005298)
- putP (Sodium/proline symporter): enables, ISS

protein dimerization activity (molecular function, GO:0046983)
- glyQS: enables, ISS

protein histidine kinase activity (molecular function, GO:0004673)
- vraS (Sensor protein VraS): enables, ISS
- lytS (Sensor histidine kinase/phosphatase LytS): enables, ISS
- walK (Sensor protein kinase WalK): enables, ISS

protein tyrosine phosphatase activity (molecular function, GO:0004725)
- ptpA: enables, ISS

ribokinase activity (molecular function, GO:0004747)
- rbsK (Ribokinase): enables, EXP PMID:22198595

sequence-specific DNA binding (molecular function, GO:0043565)
- sarA: enables, IPI with RefSeq:NC_002951.2 PMID:10411747

superoxide dismutase activity (molecular function, GO:0004784)
- sodA (Superoxide dismutase [Mn/Fe] 1): enables, ISS
- sodM (Superoxide dismutase [Mn/Fe] 2): enables, ISS

tRNA dihydrouridine synthase activity (molecular function, GO:0017150)
- dus (Probable tRNA-dihydrouridine synthase): enables, ISS

thiaminase activity (molecular function, GO:0050334)
- tenA (Aminopyrimidine aminohydrolase): enables, ISS

type I site-specific deoxyribonuclease activity (molecular function, GO:0009035)
- hsdR (Type I restriction enzyme SauCOLORF180P endonuclease subunit): enables, ISS

zinc ion binding (molecular function, GO:0008270)
- SACOL1801: NOT enables, IDA PMID:20610394
